GO term: tRNA binding
Species: Nakaseomyces glabratus CBS 138
Database: Gene Ontology annotations
Description: Binding to a transfer RNA.
Identifier: GO:0000049
Parent terms: is a RNA binding
Aspect: molecular function
Evidence codes: IEA electronic annotation; IMP mutant phenotype

Genes annotated directly (1):
- GCN2 (serine/threonine-protein kinase GCN2): enables, IMP PMID:40677213

Genes annotated directly: enables, IEA (9):
CAGL0L12606g CAGL0G03311g CAGL0H08602g CAGL0K00473g CAGL0F01133g CAGL0K05049g FRS2 CAGL0L04026g CCA1
